# duodenum epithelium

Organism: Mus musculus
Source: Alliance of Genome Resources curated wild-type expression
Aspect: anatomical structure

Genes expressed here (57):
- Alox5 (arachidonate 5-lipoxygenase): (TS28, immunohistochemistry) PMID:32160525
- Asah2 (N-acylsphingosine amidohydrolase 2): (TS28, immunohistochemistry) PMID:14557071
- Bco1 (beta-carotene oxygenase 1): (TS28, RNA in situ) PMID:18093975
- Cck (cholecystokinin): (TS26, immunohistochemistry) PMID:8631275
- Cdh1 (cadherin 1): (TS23, immunohistochemistry) PMID:23019366; (TS28, immunohistochemistry) PMID:8821035
- Cdh4 (cadherin 4): (TS26, immunohistochemistry) PMID:7493641
- Cdx2 (caudal type homeobox 2): (TS20, immunohistochemistry) PMID:26057579; (TS25, immunohistochemistry) PMID:26057579
- Ceacam1 (CEA cell adhesion molecule 1): (TS23, immunohistochemistry) PMID:8896983
- Clu (clusterin): (TS26, RNA in situ) PMID:8354695; (TS24, RNA in situ) PMID:8354695
- Creb3l3 (cAMP responsive element binding protein 3-like 3): (TS24, RNA in situ) PMID:19877272
- Ctnna1 (catenin alpha 1): (TS28, immunohistochemistry) PMID:8821035
- Ctnnb1 (catenin beta 1): (TS28, immunohistochemistry) PMID:8821035
- Dclk1 (doublecortin-like kinase 1): (TS28, immunohistochemistry) PMID:32160525
- Extl3 (exostosin-like glycosyltransferase 3): (TS19, RNA in situ) PMID:14618397
- Fgfbp1 (fibroblast growth factor binding protein 1): (TS24, immunohistochemistry) PMID:11819092
- Fgfr2 (fibroblast growth factor receptor 2): (TS22, RNA in situ) PMID:7655084; (TS24, RNA in situ) PMID:7655084
- Gata6 (GATA binding protein 6): (TS20, RNA in situ) PMID:18191120
- Ghrl (ghrelin): (TS28, immunohistochemistry) PMID:21220053
- Gip (gastric inhibitory polypeptide): (TS28, immunohistochemistry) PMID:15486225; (TS26, immunohistochemistry) PMID:15486225
- Gja1 (gap junction protein, alpha 1): (TS24, immunohistochemistry) PMID:24139799; (TS22, immunohistochemistry) PMID:24139799
- Gpa33 (glycoprotein A33 transmembrane): (TS28, immunohistochemistry) PMID:10960348
- Hnf4g (hepatocyte nuclear factor 4, gamma): (TS24, immunohistochemistry) PMID:19877272
- Isl1 (ISL1 transcription factor, LIM/homeodomain): (TS28, immunohistochemistry) PMID:21220053
- Klf5 (Kruppel-like transcription factor 5): (TS28, RNA in situ) PMID:9973612
- Lcp1 (lymphocyte cytosolic protein 1): (TS20, immunohistochemistry) PMID:2686960; (TS28, immunohistochemistry) PMID:2686960; 1 more
- Lgr5 (leucine rich repeat containing G protein coupled receptor 5): (TS26, RNA in situ) PMID:19394326
- Malrd1 (MAM and LDL receptor class A domain containing 1): (TS28, RNA in situ) PMID:23747249
- Mdk (midkine): (TS24, immunohistochemistry) PMID:7867507
- Mir200b (microRNA 200b): (TS21, RNA in situ) PMID:24627491
- Mir205hg (Mir205 host gene): (TS19, RNA in situ) PMID:30982661
- Ndrg2 (N-myc downstream regulated gene 2): (TS28, immunohistochemistry) PMID:16520977
- Nedd1 (neural precursor cell expressed, developmentally down-regulated gene 1): (TS23, immunohistochemistry) PMID:18239929; (TS22, immunohistochemistry) PMID:18239929
- Neurog3 (neurogenin 3): (TS28, immunohistochemistry) PMID:21220053
- Notch1 (notch 1): (TS21, RNA in situ) PMID:15882997
- Notch2 (notch 2): (TS21, RNA in situ) PMID:15882997
- Pdx1 (pancreatic and duodenal homeobox 1): (TS28, immunohistochemistry) PMID:21220053; (TS28, immunohistochemistry) PMID:15486225; 3 more
- Pla2g1b (phospholipase A2, group IB, pancreas): (TS28, RNA in situ) PMID:11313018
- Pls1 (plastin 1 (I-isoform)): (TS28, immunohistochemistry) PMID:2686960; (TS28, immunohistochemistry) PMID:7655078; 2 more
- Pls3 (plastin 3 (T-isoform)): (TS23, immunohistochemistry) PMID:2686960; (TS28, immunohistochemistry) PMID:2686960; 1 more
- Pou2f3 (POU domain, class 2, transcription factor 3): (TS28, knock-in reporter) PMID:32160525
- Psap (prosaposin): (TS28, RNA in situ) PMID:7992842
- Rbm19 (RNA binding motif protein 19): (TS28, RNA in situ) PMID:16027046
- Rbm8a2 (RNA binding motif protein 8A2): (TS28, RNA in situ) PMID:16009965
- Reg3b (regenerating islet-derived 3 beta): (TS28, RNA in situ) PMID:21681751
- Reg3g (regenerating islet-derived 3 gamma): (TS28, RNA in situ) PMID:21681751
- Rras2 (RAS oncogene related 2): (TS28, knock-in reporter) PMID:22535521
- Sct (secretin): (TS26, immunohistochemistry) PMID:8631275
- Slc4a10 (solute carrier family 4, sodium bicarbonate cotransporter-like, member 10): (TS26, RNA in situ) PMID:15567717
- Sp1 (trans-acting transcription factor 1): (TS21, immunohistochemistry) PMID:24627491
- Sst (somatostatin): (TS28, immunohistochemistry) PMID:21220053
- Stau1 (staufen double-stranded RNA binding protein 1): (TS28, RNA in situ) PMID:16009965
- Stk16 (serine/threonine kinase 16): (TS28, RNA in situ) PMID:9817935
- Tacstd2 (tumor-associated calcium signal transducer 2): (TS24, immunohistochemistry) PMID:24139799; (TS23, immunohistochemistry) PMID:24139799; 1 more
- Tfec (transcription factor EC): (TS24, RNA in situ) PMID:19877272
- Tmprss15 (transmembrane protease, serine 15): (TS28, RNA in situ) PMID:9486188
- Tnmd (tenomodulin): (TS25, RNA in situ) PMID:11357195
- Vil1 (villin 1): (TS28, immunohistochemistry) PMID:2686960; (TS23, immunohistochemistry) PMID:2686960; 1 more

Further genes annotated to more specific terms (10):
- Gpx7 (glutathione peroxidase 7)
- Smad3 (SMAD family member 3)
- Foxa2 (forkhead box A2)
- Appl2 (adaptor protein, phosphotyrosine interaction, PH domain and leucine zipper containing 2)
- Gdnf (glial cell line derived neurotrophic factor)
- Atp1b1 (ATPase, Na+/K+ transporting, beta 1 polypeptide)
- Spry2 (sprouty RTK signaling antagonist 2)
- Map3k7 (mitogen-activated protein kinase kinase kinase 7)
- Sema4g (sema domain, immunoglobulin domain (Ig), transmembrane domain (TM) and short cytoplasmic domain, (semaphorin) 4G)
- Syt1 (synaptotagmin I)

Identifier: EMAPA:19078
Parent terms: is a small intestine epithelium; part of duodenum; part of duodenum mucosa
Child terms with annotated genes: duodenum rostral part epithelium (9); duodenum caudal part epithelium (5)
